ornithine metabolic process (GO:0006591)
Saccharomyces cerevisiae, YeastEnrichr library GO Biological Process 2018

Set type: genes annotated to a Gene Ontology biological process

Genes (9):
ARG4 SPE1 ARG2 ARG8 CAR1 ARG5 CAR2 ARG7 ARG3
